# Intestinal stem cell, Stomach

Organism: Mus musculus
Source: CellMarker 2.0
Tissue: Stomach
Condition: normal

Marker genes (1):
- Lgr5 (leucine rich repeat containing G protein coupled receptor 5): experiment (PMID 31953387)

Cell Ontology: CL:0000034
Papers: Single cell and genetic analyses reveal conserved populations and signaling mechanisms of gastrointestinal stromal niches. Nature communications 2020 (PMID 31953387)
